Organism: Homo sapiens
Source: MSigDB 2026.2.Hs, GO biological process

Members (10):
- CHRM5 (cholinergic receptor muscarinic 5)
- GHRL (ghrelin and obestatin prepropeptide)
- HIP1R (huntingtin interacting protein 1 related)
- HRH2 (histamine receptor H2)
- KCNQ1 (potassium voltage-gated channel subfamily Q member 1)
- NMU (neuromedin U)
- PTGER3 (prostaglandin E receptor 3)
- SCT (secretin)
- SLC26A7 (solute carrier family 26 member 7)
- TFF2 (trefoil factor 2)

Gene set: GOBP_GASTRIC_ACID_SECRETION
gastric acid secretion
Exact source: GO:0001696
